# RPN1

Organism: Homo sapiens
Source: Harmonizome dataset Pathway Commons Protein-Protein Interactions
Set type: interacting protein
Association: protein-protein associations from low-throughput or high-throughput protein-protein interaction data
Measurement: association by data aggregation

ribophorin I. This gene encodes a type I integral membrane protein found only in the rough endoplasmic reticulum. The encoded protein is part of an N-oligosaccharyl transferase complex that links high mannose oligosaccharides to asparagine residues found in the Asn-X-Ser/Thr consensus motif of nascent polypeptide chains. This protein forms part of the regulatory subunit of the 26S proteasome and may mediate binding of ubiquitin-like domains to this proteasome. [provided by RefSeq, Jul 2008] (NCBI Entrez Gene Database, 6184)

Genes (2049):
AAK1, AARS1, AASS, ABCB7, ABCD3, ABCE1, ABCF1, ABHD12, ABT1, ACACA, ACADM, ACADVL, ACAT1, ACBD3, ACBD5, ACLY, ACO2, ACOT13, ACOT8, ACOT9, ACOX1, ACP1, ACSL1, ACSL3, ACSL4,
ACSL5, ACSM3, ACTA2, ACTB, ACTBL2, ACTC1, ACTL6A, ACTN1, ACTN4, ACTR2, ACTR3, ADAMTSL4, ADAP1, ADD1, ADD3, ADRB2, ADRM1, AFDN, AFG3L2, AGBL1, AGFG1, AGK, AGL, AGO1, AGO2,
AGPS, AGRN, AHCY, AHNAK, AHSG, AIFM1, AIMP1, AIMP2, AIP, AK2, AKAP1, AKAP8, AKAP8L, AKR1C1, AKR7A2, AKT1, ALB, ALDH18A1, ALDH1B1, ALDH2, ALDH3A2, ALDH9A1, ALDOA, ALDOC, ALG1,
ALKBH7, ALYREF, AMFR, AMPD1, ANK2, ANKHD1, ANKRD17, ANKRD28, ANKRD52, ANP32A, ANP32B, ANXA1, ANXA2, ANXA3, ANXA4, ANXA5, ANXA7, AP1B1, AP1G1, AP1M1, AP2A1, AP2A2, AP2B1, AP2M1, AP2S1,
AP3S1, APEX1, API5, APMAP, APOB, APOBEC3B, APOBEC3C, APOE, APRT, ARAP1, ARCN1, ARF1, ARF3, ARF4, ARF5, ARF6, ARFGEF1, ARFGEF2, ARG1, ARHGAP1, ARHGAP8, ARHGEF1, ARHGEF2, ARL1, ARL2,
ARL8A, ARL8B, ARPC3, ARPC4, ARRB1, ARSB, ASAH1, ASB11, ASB5, ASCC3, ASF1A, ASNS, ASPH, ASS1, ATAD3A, ATAD3B, ATF2, ATG3, ATG4B, ATG7, ATIC, ATL3, ATP1A1, ATP1B3, ATP2A2,
ATP2A3, ATP2B4, ATP5F1A, ATP5F1B, ATP5F1C, ATP5F1D, ATP5ME, ATP5MF, ATP5MG, ATP5MK, ATP5PB, ATP5PD, ATP5PF, ATP5PO, ATP6V1B2, ATP9A, ATR, ATXN10, ATXN2L, AUP1, AURKA, AURKB, AZI2, B3GAT3, B3GNT1,
BAG2, BAG6, BASP1, BAX, BCAP31, BCAS2, BCKDHA, BCLAF1, BCR, BMI1, BMP2K, BMS1, BOLA2, BRI3BP, BRIX1, BROX, BSG, BUB3, BYSL, BZW1, BZW2, C18orf32, C1QBP, C3, CACYBP,
CAD, CALCOCO2, CALM1, CALML5, CALR, CALU, CAMK1D, CAMK2D, CAMK2G, CAMKK2, CAND1, CANX, CAP1, CAPN1, CAPNS1, CAPRIN1, CAPZA1, CAPZB, CARM1, CAT, CAVIN1, CAVIN3, CBL, CBR3, CBX3,
CCAR1, CCDC124, CCDC47, CCDC85C, CCDC86, CCN1, CCNC, CCNT1, CCT2, CCT3, CCT4, CCT5, CCT6A, CCT7, CCT8, CD2AP, CD44, CD9, CDC42, CDC42EP1, CDC5L, CDH1, CDIPT, CDK1, CDK19,
CDK2AP1, CDK3, CDK4, CDK9, CELF2, CEPT1, CERS1, CETN1, CETN2, CETN3, CFL1, CHAF1B, CHCHD1, CHCHD3, CHCHD6, CHD4, CHI3L2, CHLSN, CHMP2A, CHMP4B, CHP1, CHTF18, CIP2A, CIRBP, CKAP4,
CKAP5, CLCC1, CLGN, CLIC1, CLIC2, CLIC5, CLN3, CLN5, CLN6, CLNS1A, CLPB, CLPP, CLPTM1, CLPX, CLTA, CLTB, CLTC, CLTCL1, CNBP, CNN2, CNOT1, CNOT9, CNP, COASY, COL8A1,
COLGALT1, COMT, COPA, COPB1, COPB2, COPE, COPG1, COPG2, COPS5, COPS7A, CORO1B, CORO1C, COX17, COX4I1, COX5A, COX6C, COXFA4, CPNE1, CPSF1, CPSF2, CPSF6, CPSF7, CPT1A, CPT2, CRKL,
CS, CSDE1, CSE1L, CSNK1A1, CSNK1A1L, CSNK2A1, CSNK2B, CSTB, CSTF1, CSTF3, CTCF, CTNNB1, CTNND1, CTPS1, CTSA, CTSD, CTSH, CTTN, CUL1, CUL3, CWF19L1, CYB5B, CYB5R3, CYC1, CYCS,
CYFIP1, CYP2C8, CYP4Z2P, CYP51A1, CYTH1, CYTH2, CYTH3, DAB2, DAD1, DAP3, DARS1, DAZAP1, DBN1, DBR1, DCD, DDB1, DDOST, DDR1, DDRGK1, DDX1, DDX17, DDX18, DDX20, DDX21, DDX23,
DDX27, DDX28, DDX39B, DDX3X, DDX3Y, DDX42, DDX46, DDX47, DDX5, DDX50, DDX52, DDX54, DDX55, DDX56, DDX6, DECR1, DEK, DES, DGAT2L7P, DHCR24, DHCR7, DHRS2, DHRS7, DHRS7B, DHX15,
DHX16, DHX30, DHX38, DHX9, DIAPH1, DICER1, DIMT1, DIS3, DKC1, DLAT, DLD, DLST, DNAH1, DNAH2, DNAJA1, DNAJA2, DNAJA3, DNAJA4, DNAJB1, DNAJB11, DNAJB12, DNAJB6, DNAJC10, DNAJC11, DNAJC13,
DNAJC7, DNAJC9, DNM2, DOK1, DPF1, DPM1, DPY30, DRG1, DSC1, DSC2, DSG1, DSP, DST, DSTN, DTYMK, DUS3L, DUSP23, DUT, DYNC1H1, DYNC1I2, DYNC1LI1, DYNC1LI2, DYNLL1, EBNA1BP2, ECH1,
ECPAS, ECT2, EDC4, EEA1, EED, EEF1A1, EEF1A2, EEF1B2, EEF1D, EEF1E1, EEF1G, EEF2, EFTUD2, EGFR, EHD1, EHD4, EHHADH, EIF2S1, EIF2S2, EIF2S3, EIF3A, EIF3B, EIF3C, EIF3D, EIF3E,
EIF3F, EIF3G, EIF3H, EIF3I, EIF3K, EIF3L, EIF3M, EIF4A1, EIF4B, EIF4E, EIF4ENIF1, EIF4G1, EIF4G2, EIF4G3, EIF4H, EIF5, EIF5A, EIF5A2, EIF5B, EIF6, ELAVL1, ELOB, ELOC, ELP1, EMD,
EMG1, EML4, ENO1, ENO2, EP400, EPB41, EPB41L1, EPB41L2, EPB41L5, EPCAM, EPDR1, EPHX1, EPN1, EPPK1, EPRS1, EPS15, ERAP1, ERBB3, ERCC3, ERCC4, ERGIC2, ERGIC3, ERLEC1, ERLIN2, ERO1A,
ERP29, ERP44, ESD, ESF1, ESR1, ESYT1, ESYT2, ETF1, ETFA, ETHE1, EWSR1, EXOSC10, EXOSC4, EXOSC5, EXOSC6, EXOSC9, EZR, F7, FAF2, FAM120A, FAM162A, FAM186B, FAM91A1, FANCD2, FANCI,
FAR1, FAR2, FARP1, FARSB, FASN, FASTKD2, FAU, FBL, FBXO22, FBXO25, FBXO6, FBXW4, FBXW7, FBXW8, FDFT1, FEN1, FER, FERMT3, FGFBP1, FH, FHOD1, FIP1L1, FKBP4, FKBP5, FKBP8,
FLCN, FLG2, FLII, FLNA, FLNB, FLOT1, FLOT2, FMR1, FN1, FNIP1, FNTA, FOXK1, FOXK2, FOXRED2, FSCN1, FTSJ3, FUBP1, FUBP3, FUS, FXR1, G3BP1, G3BP2, G6PD, GABARAP, GABARAPL1,
GABARAPL2, GAK, GALE, GALK1, GANAB, GAPDH, GAR1, GART, GATAD2A, GCDH, GCN1, GDI2, GDPD1, GEMIN4, GEMIN5, GFAP, GID8, GIGYF1, GLRX3, GLS, GLUD1, GLUD2, GLYR1, GMPS, GNAI3,
GNB1, GNB1L, GNB2, GNB3, GNB4, GNL2, GNL3, GNPAT, GOLGA2, GOLGB1, GPAT4, GPATCH4, GPC6, GPKOW, GPRC5A, GRB2, GRB7, GRPEL1, GRWD1, GSK3A, GSK3B, GSN, GSTK1, GSTO1, GSTP1,
GTF2B, GTF2E1, GTF2I, GTF3C1, GTF3C2, GTF3C3, GTF3C4, GTF3C5, GTF3C6, GTPBP1, GTPBP10, GTPBP4, GUF1, GYG1, GYS1, H1-1, H1-10, H1-2, H1-4, H1-5, H2AC1, H2AC4, H2AX, H2AZ2, H2BC11,
H2BC12L, H2BC13, H2BC21, H3-3A, H3-4, H4C6, HACD3, HACL2, HADHA, HADHB, HARS1, HARS2, HASPIN, HAX1, HBA2, HBE1, HBG1, HBG2, HBZ, HDAC1, HDAC2, HDAC5, HDAC6, HDLBP, HEATR1,
HEBP1, HECTD1, HELLS, HEXIM1, HEXIM2, HIGD1A, HIP1R, HK1, HK2, HKDC1, HLA-A, HLA-B, HLA-C, HLA-H, HM13, HMGA1, HMGB1, HMGB2, HMGB3, HNF4A, HNRNPA0, HNRNPA1, HNRNPA1L2, HNRNPA2B1, HNRNPA3,
HNRNPAB, HNRNPC, HNRNPD, HNRNPDL, HNRNPF, HNRNPH1, HNRNPH2, HNRNPH3, HNRNPK, HNRNPL, HNRNPLL, HNRNPM, HNRNPR, HNRNPU, HNRNPUL1, HNRNPUL2, HP1BP3, HPRT1, HPSE, HRNR, HS2ST1, HSD17B10, HSD17B12, HSD17B4, HSDL2,
HSP90AA1, HSP90AA2P, HSP90AB1, HSP90B1, HSPA1B, HSPA1L, HSPA4, HSPA4L, HSPA5, HSPA6, HSPA7, HSPA8, HSPA9, HSPB1, HSPBP1, HSPD1, HSPE1, HSPG2, HSPH1, HTATSF1, HUWE1, HYOU1, IARS1, IDH3A, IDH3B,
IDH3G, IDI1, IDS, IFI16, IFIH1, IGF2BP1, IGF2BP2, IGF2BP3, IGF2R, IGHG1, IGHG2, IGHM, IGKV1-5, IK, IKBKE, IKBKG, ILF2, ILF3, ILK, IMMT, IMP3, IMPDH2, INPPL1, INSIG2, INTS1,
IPO13, IPO4, IPO5, IPO7, IPO8, IPO9, IQGAP1, IQGAP2, IQGAP3, IRAK1, IRS4, IST1, ITGA2, ITGA4, ITGA5, ITGA6, ITGAL, ITGAV, ITGB1, ITGB2, ITGB4, ITM2B, JUP, KANK2, KARS1,
KBTBD6, KCTD12, KDELR2, KEAP1, KHDRBS1, KHSRP, KIAA0087, KIDINS220, KIF2C, KIF5B, KIR3DL1, KIR3DL2, KLB, KLHDC2, KPNA2, KPNA4, KPNB1, KRAS, KRR1, KRT1, KRT10, KRT13, KRT14, KRT15, KRT16,
KRT17, KRT18, KRT19, KRT2, KRT24, KRT3, KRT31, KRT4, KRT5, KRT6A, KRT6B, KRT6C, KRT7, KRT73, KRT75, KRT76, KRT77, KRT78, KRT8, KRT80, KRT82, KRT9, KRTCAP2, KTN1, KYAT3,
LACTB, LAGE3, LAMA5, LAMB2, LAMP1, LARP1, LARP4, LARP4B, LARS1, LASP1, LBR, LCP1, LDHA, LDHB, LDLR, LETM1, LETM2, LGALS1, LGALS3, LGALS3BP, LGALS4, LGALS7B, LGMN, LGR4, LIMA1,
LLGL2, LMAN1, LMAN2, LMBR1, LMNA, LONP1, LPCAT1, LRBA, LRPAP1, LRPPRC, LRRC47, LRRC59, LSM1, LSM12, LSM14A, LSM2, LSM3, LSM6, LSM7, LUC7L, LUC7L2, LUC7L3, LUZP2, LYAR, LYPLA1,
LYPLA2, LYPLAL1, LYZ, LZTR1, M6PR, MACF1, MACROD1, MACROH2A1, MAD2L1, MAGED1, MAGED2, MAGT1, MAIP1, MAP1B, MAP3K11, MAP4, MAP4K4, MAPK1, MAPK14, MAPK8, MAPKAP1, MAPKAPK2, MAPRE1, MARCKS, MARCKSL1,
MARK1, MARK2, MARK3, MARK4, MARS1, MAT2A, MATR3, MAX, MBD3, MBNL1, MCM2, MCM3, MCM4, MCM5, MCM6, MCM7, MDH2, MDM2, MDN1, ME2, MED12, MED13, MED13L, MED14, MED15,
MED16, MED17, MED20, MED23, MED24, MED25, MED26, MED27, MED29, MED4, MED8, MED9, MELK, MEMO1, MESD, MET, METTL1, MGME1, MICOS13, MICU1, MICU2, MIDEAS, MIF, MKI67, MLEC,
MLF2, MLLT11, MMS19, MOGS, MON2, MOV10, MPHOSPH10, MPP1, MRE11, MRM1, MRPL12, MRPL13, MRPL15, MRPL18, MRPL19, MRPL40, MRPL41, MRPL43, MRPL48, MRPL9, MRPS12, MRPS14, MRPS15, MRPS16, MRPS17,
MRPS18B, MRPS2, MRPS22, MRPS23, MRPS26, MRPS27, MRPS28, MRPS31, MRPS34, MRPS35, MRPS6, MRPS7, MRPS9, MRTO4, MSH2, MSH3, MSH6, MSI2, MSN, MTA1, MTA2, MTDH, MTFMT, MTHFD1, MTHFD2,
MTREX, MTX1, MVP, MX1, MYBBP1A, MYC, MYDGF, MYH10, MYH14, MYH9, MYL12B, MYL4, MYL6, MYL6B, MYO18A, MYO1B, MYO1C, MYO1E, MYO5C, MYO6, MYO9A, MYO9B, NAA15, NAA38, NACA,
NAP1L1, NAPA, NAPG, NARS1, NARS2, NAT10, NBR1, NCAPD3, NCBP1, NCCRP1, NCLN, NCOA7, NDUFA13, NDUFA2, NDUFA5, NDUFA8, NDUFA9, NDUFAF3, NDUFAF4, NDUFS1, NDUFS2, NDUFS3, NDUFS7, NDUFV2, NECAP2,
NEDD4, NEDD8, NEK9, NELFA, NELFB, NELFCD, NELFE, NGLY1, NHP2, NHS, NIF3L1, NIP7, NIPSNAP1, NIPSNAP2, NLRX1, NME1, NME2, NME2P1, NMT1, NOA1, NOC2L, NOC3L, NOC4L, NOLC1, NOM1,
NOMO1, NOMO3, NONO, NOP14, NOP16, NOP2, NOP53, NOP56, NOP58, NOP9, NPM1, NQO1, NQO2, NSD2, NSDHL, NSF, NSMAF, NSUN2, NTPCR, NUAK1, NUCLEOLIN, NUDC, NUDT1, NUDT21, NUDT4,
NUMA1, NUP133, NUP153, NUP155, NUP188, NUP205, NUP210, NUP214, NUP85, NUP88, NUP93, NXF1, OAT, OLA1, OS9, OSBPL8, OSGEP, OST4, P4HA1, P4HB, PA2G4, PABPC1, PABPC4, PABPN1, PAFAH1B2,
PAFAH1B3, PAGR1, PAICS, PARP1, PBXIP1, PCBD1, PCBP1, PCBP2, PCM1, PCMT1, PCNA, PCYOX1, PDAP1, PDCD10, PDCD2, PDCD5, PDCD6, PDCD6IP, PDHA1, PDHB, PDIA3, PDIA4, PDIA6, PDLIM5, PDPK1,
PDS5A, PDZD8, PECR, PEG10, PEG3, PELO, PELP1, PES1, PFDN2, PFKL, PFKP, PFN1, PFN2, PGAM1, PGAM2, PGAM5, PGD, PGK1, PGRMC1, PGRMC2, PHB1, PHB2, PHF5A, PHGDH, PHLDB1,
PI4KA, PICALM, PIGK, PIGS, PIK3R2, PIKFYVE, PIM1, PIN1, PIP, PIP4K2A, PITPNB, PKM, PKN1, PKN2, PKP1, PKP3, PLCD3, PLEC, PLEK2, PLK1, PLLP, PLOD1, PLOD3, PLRG1, PLS1,
PLS3, PMVK, PNKD, PNO1, PNP, PNPLA6, POF1B, POLD1, POLDIP2, POLE, POLR1A, POLR1C, POLR1G, POLR2A, POLR2B, POLR2C, POLR2E, POLR2H, POLR2I, POLR3A, POLR3C, POLR3D, POLRMT, POP1, POP4,
POP5, POTEE, PPA1, PPIA, PPIB, PPID, PPIF, PPIH, PPIL1, PPL, PPM1G, PPP1CA, PPP1CB, PPP1CC, PPP1R10, PPP2CA, PPP2CB, PPP2R1A, PPP2R1B, PPP2R2B, PPP2R5C, PPP2R5E, PPP5C, PPP6C, PPP6R1,
PPP6R2, PPP6R3, PPT1, PRDX1, PRDX2, PRDX3, PRDX4, PRDX5, PRDX6, PRKAA1, PRKAA2, PRKAB1, PRKAB2, PRKACA, PRKAG1, PRKAG2, PRKAR2A, PRKCA, PRKCB, PRKCD, PRKCI, PRKCSH, PRKDC, PRMT1, PRMT5,
PRP4K, PRPF19, PRPF3, PRPF31, PRPF38B, PRPF39, PRPF4, PRPF6, PRPF8, PRPH, PRPS2, PRRC2C, PSIP1, PSMA1, PSMA2, PSMA3, PSMA4, PSMA5, PSMA6, PSMA7, PSMB1, PSMB2, PSMB3, PSMB4, PSMB5,
PSMB6, PSMC1, PSMC2, PSMC3, PSMC4, PSMC5, PSMC6, PSMD1, PSMD11, PSMD12, PSMD13, PSMD2, PSMD3, PSMD4, PSMD6, PSME3, PSME4, PSMG1, PSMG2, PSPC1, PTBP1, PTCD3, PTGES2, PTGES3, PTK2B,
PTOV1, PTPN1, PTPN11, PTPN14, PTPN23, PTPN9, PTRH2, PUF60, PUM1, PUM3, PUS1, PUS7, PWP1, PYCR1, PYCR2, PYCR3, QARS, QKI, QPCT, RAB10, RAB11A, RAB11B, RAB14, RAB15, RAB1A,
RAB1B, RAB21, RAB2A, RAB2B, RAB33B, RAB35, RAB39A, RAB4A, RAB5B, RAB5C, RAB5IF, RAB6A, RAB7A, RAB8A, RABL6, RAC1, RAC2, RACK1, RAD23A, RAD23B, RAD50, RAE1, RAF1, RAI14, RALA,
RALB, RALY, RAN, RANBP1, RANBP2, RANBP6, RANBP9, RANGAP1, RAP1B, RAP2B, RARS1, RAVER1, RBBP4, RBBP6, RBBP7, RBM10, RBM12, RBM14, RBM15, RBM17, RBM19, RBM26, RBM28, RBM3, RBM34,
RBM39, RBM4, RBM42, RBMX, RBMXL2, RCBTB1, RCC1, RCC2, RCN2, RDH11, RDH13, RDX, REPS1, RFC1, RFC2, RFC3, RFC4, RFC5, RFT1, RHBDD2, RHEB, RHOC, RNASEH1, RNF185, RNF2,
RNF20, RNF5, RNGTT, RNH1, RNMT, RO60, RPA1, RPA2, RPL10, RPL10A, RPL10L, RPL11, RPL12, RPL13, RPL13A, RPL14, RPL15, RPL17, RPL18, RPL18A, RPL19, RPL21, RPL22, RPL23, RPL23A,
RPL24, RPL26, RPL26L1, RPL27, RPL27A, RPL28, RPL29, RPL3, RPL30, RPL31, RPL32, RPL35, RPL35A, RPL36, RPL36A, RPL36AL, RPL37A, RPL38, RPL4, RPL5, RPL6, RPL7, RPL7A, RPL8, RPLP0,
RPLP1, RPLP2, RPN2, RPP30, RPP38, RPS10, RPS11, RPS12, RPS13, RPS14, RPS15, RPS15A, RPS16, RPS17, RPS18, RPS19, RPS2, RPS20, RPS21, RPS23, RPS24, RPS25, RPS26, RPS27, RPS28,
RPS29, RPS3, RPS3A, RPS4X, RPS4Y1, RPS5, RPS6, RPS6KA1, RPS6KA3, RPS6KA4, RPS6KA6, RPS7, RPS8, RPS9, RPSA, RPTN, RRAS, RRBP1, RRP12, RRP1B, RRS1, RSL1D1, RSU1, RTCA, RTCB,
RTN4, RTRAF, RUVBL1, RUVBL2, RXRB, S100A10, S100A11, S100A16, S100A2, S100A7, S100A8, S100A9, SACK1H, SACM1L, SAMHD1, SAR1A, SARNP, SARS1, SART1, SCAF4, SCAMP3, SCCPDH, SCFD1, SCO2, SCP2,
SCRIB, SCYL2, SDAD1, SDCBP, SDF2, SDF2L1, SDF4, SDHA, SDHB, SEC11A, SEC11C, SEC22B, SEC23A, SEC23B, SEC24A, SEC24B, SEC24C, SEC31A, SEC61A1, SEC61B, SEH1L, SEL1L, SEPTIN11, SEPTIN2, SEPTIN7,
SEPTIN9, SERBP1, SERPINB12, SERPINB13, SERPINB2, SERPINB3, SERPINB4, SERPINH1, SET, SF1, SF3A1, SF3A3, SF3B1, SF3B2, SF3B3, SF3B4, SF3B5, SFN, SFPQ, SFXN1, SGPL1, SHCBP1, SHMT2, SHOC2, SHPRH,
SIGIRR, SIK2, SIK3, SIPA1, SKP1, SLC16A1, SLC1A3, SLC1A5, SLC25A1, SLC25A10, SLC25A11, SLC25A12, SLC25A13, SLC25A18, SLC25A19, SLC25A21, SLC25A22, SLC25A24, SLC25A3, SLC25A33, SLC25A4, SLC25A5, SLC25A6, SLC27A2, SLC2A1,
SLC37A4, SLC39A7, SLC3A2, SLC7A5, SLIRP, SLIT2, SLTM, SLX4, SLX4IP, SMAP2, SMARCA4, SMARCA5, SMARCC1, SMC1A, SMC2, SMC3, SMC4, SMCHD1, SMU1, SMURF2, SNAP23, SNAP29, SNAPIN, SND1, SNRNP200,
SNRNP40, SNRNP70, SNRPA, SNRPA1, SNRPB, SNRPB2, SNRPC, SNRPD1, SNRPD2, SNRPD3, SNRPE, SNRPF, SNRPG, SNU13, SNX3, SNX5, SOX15, SPAG5, SPATS2L, SPCS1, SPCS2, SPCS3, SPR, SPTAN1, SPTBN1,
SPTLC1, SPTLC2, SQOR, SQSTM1, SREK1, SRI, SRM, SRP14, SRP54, SRP68, SRP72, SRP9, SRPK1, SRPK2, SRPRA, SRPRB, SRRM1, SRRM2, SRRT, SRSF1, SRSF11, SRSF2, SRSF3, SRSF4, SRSF5,
SRSF6, SRSF7, SRSF9, SSB, SSBP1, SSR1, SSR3, SSR4, SSRP1, ST13, STARD10, STAT1, STAT2, STAT3, STAT5B, STAU1, STBD1, STIP1, STK10, STK3, STK33, STK4, STMN1, STOM, STOML2,
STON2, STRAP, STT3A, STT3B, STUB1, STX4, STXBP3, STXBP5, SUB1, SUCLA2, SUCLG1, SUMO1, SUMO3, SUN1, SUPT16H, SUPT5H, SUPV3L1, SURF4, SV2A, SYK, SYNCRIP, SYNE1, SYNE2, SYNGR1, SYNJ2BP,
TACSTD2, TAF15, TAGLN2, TALDO1, TANK, TARDBP, TARS1, TARS2, TBC1D15, TBC1D2B, TBC1D4, TBCD, TBK1, TBKBP1, TBL2, TCERG1, TCOF1, TCP1, TECR, TENM3, TEX10, TF, TFAM, TFB2M, TFG,
TFPI, TFRC, TGM1, TGM2, TGM3, THBS1, THEM6, THOC2, THRAP3, THUMPD1, TIA1, TIAL1, TIMM10, TIMM13, TIMM23, TIMM50, TIMM9, TIMMDC1, TJP1, TJP2, TK1, TKT, TLN1, TM9SF2, TM9SF4,
TMED10, TMED2, TMED9, TMEM109, TMEM160, TMEM161A, TMEM205, TMEM214, TMEM33, TMEM38B, TMOD2, TMOD3, TMPO, TMX1, TNIK, TNK1, TNK2, TNPO1, TNPO2, TNPO3, TNRC6B, TNS2, TOMM22, TOMM34, TOMM70,
TOP1, TOP2A, TOP2B, TOR1AIP1, TOX4, TP53, TP53BP1, TPD52, TPD52L2, TPI1, TPM1, TPM3, TPM4, TPR, TRA2A, TRAFD1, TRAP1, TRAPPC3, TRBC1, TRBV12-3, TRIM21, TRIM25, TRIM28, TRIP12, TRIP13,
TRMT112, TRMT1L, TRMT2A, TRMT6, TRMT61A, TRRAP, TSLIG3A, TSLIG3B, TSN, TSPAN8, TSR1, TTC1, TTC27, TTC39B, TTC9C, TTI1, TTLL12, TTN, TUBA1A, TUBA1B, TUBA1C, TUBA4A, TUBB, TUBB1, TUBB2A,
TUBB2B, TUBB3, TUBB4A, TUBB4B, TUBB6, TUBG1, TUBGCP2, TUFM, TXN, TXNDC5, TYMS, U2AF1, U2AF2, U2SURP, UBA52, UBAP2L, UBB, UBC, UBD, UBE2C, UBE2L3, UBE2M, UBE2N, UBE2NL, UBE2S,
UBE3C, UBL4A, UBL5, UBQLN2, UBQLN4, UBR2, UBR4, UBR5, UBTF, UCK2, UFL1, UGGT1, UHRF1, ULK3, UNC45A, UPF1, UQCRC1, UQCRC2, USP10, USP15, USP39, USP44, USP49, USP7, UTP14A,
UTP23, UTP3, UTRN, VAC14, VAMP3, VAMP8, VAPA, VARS1, VARS2, VASP, VAT1, VCAM1, VCL, VCP, VDAC1, VDAC2, VDAC3, VIM, VPS13D, VPS26A, VPS28, VPS35, VPS51, VSNL1, VTA1,
VTN, WBP2, WDR11, WDR18, WDR36, WDR45B, WDR6, WDR77, WRNIP1, WSB2, XPO1, XPO5, XPO7, XPOT, XRCC5, XRCC6, XRN1, XRN2, YAE1, YARS2, YBEY, YBX1, YBX3, YES1, YME1L1,
YTHDC2, YTHDF2, YWHAB, YWHAE, YWHAG, YWHAH, YWHAQ, YWHAZ, ZC3H11A, ZC3H15, ZC3H4, ZC3HAV1, ZCCHC3, ZFP91, ZFR, ZMPSTE24, ZNF121, ZNF281, ZNF326, ZNF512B, ZNF787, ZNG1F, ZW10, ZYX

Link: http://www.ncbi.nlm.nih.gov/gene/6184
